aspartate-semialdehyde dehydrogenase (NADP+) activity
Arabidopsis thaliana, Gene Ontology annotations

Catalysis of the reaction: L-aspartate 4-semialdehyde + NADP+ + phosphate = 4-phospho-L-aspartate + H+ + NADPH.

Identifier: GO:0004073
Parent terms: is a oxidoreductase activity, acting on the aldehyde or oxo group of donors, NAD or NADP as acceptor
Aspect: molecular function
Evidence codes: IDA direct assay; IEA electronic annotation

Genes annotated directly (1):
- AT1G14810 (semialdehyde dehydrogenase family protein): enables, IDA PMID:11812229; IEA
